# nuclear pore central transport channel

Organism: Schizosaccharomyces pombe
Source: Gene Ontology annotations
Aspect: cellular component
Evidence codes: IBA biological aspect of ancestor; ISO sequence orthology

The central substructure of the nuclear pore complex (NPC), through which nucleocytoplasmic transport of RNAs, proteins and small molecules occurs. The central transport channel is filled with FG-nucleoporins, which form a selective barrier and provide a series of binding sites for transporter proteins. Characterized S. cerevisiae FG-nucleoporins include Nup159p, Nup145Np, Nup116p, Nup100p, Nsp1p, Nup57p, Nup49p, Nup42p, Nup53p, Nup59p/Asm4p, Nup60p and Nup1. Characterized vertebrate FG-nucleoporins include Nup214, Nup98, Nup62, Nup54, Nup58/45, NLP1, and Nup153.

Genes annotated directly (1):
- nup146 (nucleoporin, WD repeat Nup146): part of, ISO

Genes annotated directly: part of, IBA (5):
- nxt1 (mRNA export receptor Nxt1)
- nxt2 (nuclear import protein Nxt2)
- nup44 (FG-nucleoporin Nup44)
- nsp1 (nucleoporin Nsp1)
- nup40 (nucleoporin Nup40)

Identifier: GO:0044613
Synonyms: nuclear pore central channel; nuclear pore central plug; nuclear pore transport channel
Parent terms: is a nuclear protein-containing complex; part of nuclear pore
